# Escherichia Coli Infections

Organism: Rattus norvegicus
Source: Rat Genome Database disease ontology annotations
Evidence codes: IEP expression pattern; ISO sequence orthology

Infections with bacteria of the species ESCHERICHIA COLI.

Genes annotated directly (12):
- Abcb1a (ATP binding cassette subfamily B member 1A): ISO from CTD PMID:24498193
- Ccl4 (C-C motif chemokine ligand 4): IEP PMID:16238536
- Hba-a1 (hemoglobin alpha, adult chain 1): treatment, ISO PMID:18786935
- Hba-a2 (hemoglobin alpha, adult chain 2): treatment, ISO PMID:18786935
- Irak3 (interleukin-1 receptor-associated kinase 3): treatment, ISO PMID:27832756
- Lcn2 (lipocalin 2): ISO PMID:25234944 | exacerbates, ISO PMID:16446425; ISO PMID:25234944
- Muc2 (mucin 2, oligomeric mucus/gel-forming): IEP PMID:23798529
- Ntrk2 (neurotrophic receptor tyrosine kinase 2): onset, IEP PMID:21411668
- Plac8 (placenta associated 8): severity, ISO PMID:17404296
- Rnasel (ribonuclease L): severity, ISO PMID:19075243
- Slc6a4 (solute carrier family 6 member 4): ISO PMID:19747920
- Tnf (tumor necrosis factor): IEP PMID:9466473

Further genes annotated to more specific terms (3):
Tlr2, Tlr4, Tlr7

Identifier: DOID:9002953
Synonyms: E coli Infection; E coli Infections; Escherichia coli Infection
Parent terms: is a Enterobacteriaceae Infections
Child terms with annotated genes: Escherichia Coli Meningitis (3)
